# nuclear import signal receptor activity (GO:0061608)

Organism: Mus musculus
Source: miEAA, GO Annotations indirect mature

microRNAs (18):
mmu-let-7b-5p, mmu-miR-1199-5p, mmu-miR-136-5p, mmu-miR-15a-5p, mmu-miR-17-5p, mmu-miR-181a-5p, mmu-miR-190a-5p, mmu-miR-19b-3p, mmu-miR-223-3p, mmu-miR-26a-5p, mmu-miR-26b-5p, mmu-miR-301b-3p, mmu-miR-3065-5p, mmu-miR-30e-5p, mmu-miR-340-5p, mmu-miR-361-5p, mmu-miR-496a-3p, mmu-miR-7b-5p
